Prostacyclin signalling through prostacyclin receptor
Rattus norvegicus, Reactome, Enrichment Map gene sets

Identifier: R-RNO-392851.1
Note: members projected from human orthologs

Genes (1):
Ptgir
